# NFKBIA (NFKB inhibitor alpha)

Organism: Homo sapiens
Source: TFLink, small- and large-scale evidence

Targets (1117):
GNMT, TMEM178B, U2AF2, TNFAIP3, JUP, RTF2, AMPH, H2AC11, RGS12, BCAN, MOB2, EVI5L, AP5S1, PLK2, CRACD, NKAIN1, ACOX3, PRMT3, COG3, CTBP1, ADAMTS18, PKD2L1, FLOT2, MYO9B, ZNF598,
CD164, BPI, SRRM3, ENGASE, MKRN3, MBP, HSF4, PCNT, MPP3, KLK2, IFT46, DOK3, PIGG, KAT5, KLHL17, SPEG, CDC20, PLK5, GRM1, KLHL7, PBK, HERC2, GDNF, PACS2, PES1,
TBCD, AIM2, ENTPD2, CSAD, ST14, GCNT2, GLIPR2, WNT5A, CCL15, GLYATL1, EFR3A, TNK2, OLFM2, RHBDF1, AUP1, PLA2G6, STMN3, KHNYN, SUGP1, MYO1H, CTNNB1, RBM44, KIF2B, ENY2, GRK1,
FRS3, ANO10, DNAH17, PSTPIP1, KCNQ3, PTGFR, TXNRD2, RAB35, ADSS1, MLC1, ENO3, PC, D2HGDH, RWDD2A, GLCCI1, EPS8L3, DLEU7, SRSF2, UVSSA, MCRIP1, PDE1B, PTPRF, DAP3, NPL, TRIM25,
CYP4F11, SPTSSB, ASCC1, ESRRB, ITGA7, TP53AIP1, TCF4, CPA1, PKM, CCER1, ADA2, PHF24, LHFPL2, MIR9-1HG, PASK, CTU2, C1QC, PANX3, CHKA, ARHGEF1, NXPH3, CALN1, SLC26A10P, RAD50, PSD,
VSIG10, TC2N, PITPNM1, CLPSL1, MMACHC, SCYL1, SYCP2, CD247, PYDC1, TBX10, FTMT, TMEM101, DNM1, MCAM, RANBP3, PIP5K1C, C5orf63, PIDD1, ERICH1, FAT3, IFRD2, CRIPAK, ABR, PAQR6, SPTBN2,
STK11IP, ALDH1L1, POLG, PRSS48, TBC1D17, TRIM54, EPHA10, ARHGAP23, SOX10, CD40, ATXN2L, PPP1R9A, MYO7B, CIRBP, TGFB1, SH3PXD2B, ARHGAP42, SLC38A10, MDS2, MGRN1, TFDP2, RECQL4, DNALI1, ST7, PLPP3,
SLC38A8, CEP250, EML6, TFDP1, PWWP3A, SLC30A7, HDAC7, SUSD4, PINK1, HPCAL1, SLC22A2, GTF3C2, ARRB1, FBXO17, GTF2IRD1, MAPK8, MAN1A2, CACNA1A, PPP1R13B, JDP2, PCNX1, FADS6, BANP, PARP10, FFAR4,
NEB, PHF8, DMGDH, PLAAT5, ARHGAP44, ATP6V0A4, HNRNPH3, TPRG1, PSMF1, OGFOD3, RAPH1, DAO, MFSD11, KMT2E, AGBL4, NCOR2, LENG8, SSH3, MCF2L, FASN, PGD, MMP2, WRAP53, CEP83, DNAAF5,
TRIM3, RNF40, CDKN1A, HSPB8, LUZP2, SIGIRR, OR4D2, MLYCD, MBD3L1, BCAS3, DSE, ACYP2, EPHB3, LENEP, NR5A1, TBC1D31, GSDMB, WSCD1, GLP2R, NELFCD, CYP4F2, MICU2, BIVM, ESPL1, RIC8A,
MROH1, SCGB2A1, OR56A3, LMNB2, KRT4, PRDM13, SMAD9, SPACA1, SH3PXD2A, PSD4, GCDH, DHRS11, DNAI3, SH3BGRL3, DUSP22, GABBR2, DDX27, RAB26, VPS4A, FIBCD1, TEAD2, SLC9D1, GALNT6, SUPT5H, RAB43,
EIF4G2, DDR1, KRT18, ADCY5, HDGFL1, FBLIM1, RGS3, PCDHGA8, MAPK4, ARHGAP22, MAGEL2, PPP1R16A, TCAIM, TRA2A, TM4SF19, TBC1D29P, ADCY8, ZNF804B, PDGFRB, WBP2NL, PTPRD, MAN2A2, PCBP4, DGKG, CATSPER2,
SEPTIN9, CHRNA2, PLEKHG3, ATOSB, ABCC11, NPHP4, HIRIP3, ATP4A, PFKFB2, BACE1, ITPA, TGS1, LMF1, CTNND1, PYY, MT1G, HSPG2, FANCD2OS, S100A6, LCE1D, STH, ADAM12, FBXO15, SMOX, SLC9A2,
TRIM5, TERF1, CAMK2G, RYR3, ATP6V1B1, CLPS, CALCOCO2, TDRD10, NSD1, EPB42, TBC1D8, VDR, ALDH1A3, NRXN1, DBN1, ACOX2, KCNIP4, AGAP1, CORO1B, CEACAM21, TRPC6, CAPN9, PHLDB1, PARVG, SMIM24,
MUC17, TMEM213, SLC51A, CXXC1, CTSB, GPR78, MMP9, IGHD1-1, DSTYK, CYP24A1, MEIS1, TIGD4, EIF3B, PPP2R5C, KRABD3, CHRNG, CEP170B, PPP1R3B, IGFL2, LCE3A, RUFY1, BTBD2, UPK1A, DDX51, COL20A1,
IFNB1, BRPF3, DEGS2, XRCC3, NTRK3, FAIM2, PLPP4, FGFR1, NKAIN4, SSNA1, ACSF3, TMEM26, RERE, GPR132, ARFIP1, FAM217B, TIMM44, KRT5, SFRP4, PRLHR, SERPINH1, DSCC1, EBI3, STAT6, FAS,
AGPAT4, KCNC1, BMAL1, EXTL1, ADCY7, TMEM175, SELENBP1, DNAJC13, SH3BP2, RMI2, NPY2R, YIF1B, ANKH, MAP1S, BCL3, NCKAP5, EEF2KMT, SLC9A1, TLR4, TMEM247, OAS3, NFKB1, KEAP1, TLE2, ALPL,
TGFA, KIF19, SSUH2, OSBPL6, RNF220, MYL5, ARHGEF12, C11orf21, MFSD12, SCUBE2, WDSUB1, NANOS2, DCK, LOC400499, ECH1, INAFM2, RIPK3, PRKCZ, ZSWIM8, TEX264, TMEM179, SH3GLB2, STARD3, FJX1, CNDP2,
PKP4, MEGF11, ACP7, MRO, SNRK, DIRAS1, AGPAT3, CROCC, FLVCR2, MISP, CLCN7, GPER1, C20orf204, CSMD1, DPEP1, CNDP1, CARM1, MYO1F, MGAT4B, CES3, SLC25A10, ECHDC2, PDK4, ACY3, CIDEC,
ATG9B, PLD3, AOC1, LRP1, DLGAP2, ACSL6, JAKMIP1, TRAPPC9, NLRX1, AMPD2, TCF25, MBTPS1, CYP4F12, BEST4, VPS51, NFE2L1, MYOM2, ELAVL3, NOTCH4, PRKCD, ARAP1, SIRAL2, ARHGAP27, RPH3AL, UPB1,
LY6G5C, CAMK2B, MMP1, LEKR1, COPG1, PPP2R3B, CLPTM1, ATM, PTPN13, FAM107B, CAMKK2, BCL7B, KIF1A, ADGRG1, CNNM3, HRAS, TAF4, RAB11FIP5, LRRK1, SIGLEC9, CHFR, TTC34, ADCY3, NYAP1, DPP9,
WIPF1, KCNH6, HOXB2, VAT1, TRBV7-9, MAD1L1, BRF1, PPM1L, H2AC4, TSPOAP1, RASGRP2, AQP5, SAXO4, SIPA1, NAGS, LHX3, LIN37, ZNRF1, TEX29, B4GALNT3, SIGLEC6, GPSM1, AHNAK2, KIRREL3, MAP3K11,
IL5, RPAP2, NISCH, GAL3ST1, PRKCH, HPSE2, CCL26, TOLLIP, FBXO24, BCR, MICALL1, STPG1, H3-4, PPP2R1A, ZNF469, SBSPON, THPO, PODN, CAPN1, ABCA2, FLNA, DEPDC5, RABEP2, EPPK1, HECTD3,
ERBB2, SRPRB, RHBDD2, ZNF574, CSNK1G2, ARHGAP40, PIK3R5, NRAS, PNKP, B4GALT7, NRXN3, RNH1, PFKP, PGK1, CETN1, CHODL, GFI1, LETM1, TNK1, CXCL2, KCP, SLC7A6, P4HTM, IGSF9B, FBXW4,
MAB21L4, ATP2C2, USP20, TMEM94, GAK, P4HA1, KCNIP3, TRMT2A, ST13, FRS2, PPIL6, CHD3, FLYWCH1, DYNC2I1, KCTD6, ENAH, SMIM12, CSGALNACT1, CEP72, LEFTY1, CXXC5, ARL2, APP, RETSAT, MED15,
CSDC2, PRCD, SF3A1, THOP1, SUMF2, GHRHR, CCDC39, SECTM1, PILRB, GTPBP1, ST6GALNAC1, NFATC1, SMOC1, SACM1L, BDKRB1, CYTL1, DEF8, IRX3, PGAP6, FARP1, LRRN1, SCRIB, ALOX5, ADH5, PRDM4,
CDC42BPG, WDR25, HDAC5, SLC2A8, MGAT4C, LIG3, SLC19A1, LRRC32, TIAM1, TSPAN32, MSRB3, SORCS2, LAMC2, ASPSCR1, HFM1, SLCO2A1, MTCL3, DENND5A, HOXA10, LDLRAD4, RBFOX1, ABTB3, FES, SFT2D1, URGCP,
SH3TC1, FAM3B, CIZ1, PRKCG, DNAJC4, EPHX1, CABP1, FBXL18, EMC10, RBFOX3, NXF1, ZFP14, UNC13A, ICAM1, NOS2, MGST3, GCK, CYP4F22, TKT, USHBP1, RTEL1, RAX, TPM1, TERB1, TNFRSF8,
TREH, ELF3, RPL37A, MAPK12, LIPT2, EFEMP2, ATP1A2, POLK, DDC, GGA3, HNRNPM, FAM178B, LRIG1, ARPIN-AP3S2, RAB11FIP4, CCAR2, SARS1, B4GALNT1, OSBP2, PRTN3, RGL2, NPEPL1, RAPGEF3, SPTAN1, ARHGEF39,
SHISAL2A, ANO4, DHRS1, HES1, SLC35G1, FLNB, RETREG1, JPH3, RELA, BMF, CLTA, MMP3, BSN, ENOSF1, CTC1, PIP5KL1, STRA6, TPD52L3, ABCC5, IPO4, PPP5C, PRR5, P3H4, KCNJ3, RALBP1,
PFN1, PGLYRP2, C16orf54, EBF2, DLD, MYMK, ADAD1, GCN1, MATR3, OSBPL5, HS3ST4, PIK3R2, NOVA2, TTC13, GPRC5A, GAD1, PARVA, NFKBIA, SLC6A16, ZDHHC11B, HYAL2, HIKESHI, RXRG, LRRC1, MPPE1,
ADAMTS12, CYP2D6, ANKRD6, WDR90, CCER2, BEAN1, SEZ6, PIK3R6, GNAS, ZNF558, STAT5B, OFD1, BEGAIN, VCF1, ATG13, TNFSF10, DOK7, ABHD17A, SPATA20, BTBD18, ARHGEF2, TMEM273, GLI2, CD33, WDFY4,
ABCC8, SLC41A3, ELMOD3, PIEZO1, PDLIM4, TRGV8, CAPN14, NOTCH1, KCTD10, SMPD2, C1orf167, TRAF1, FOXN3, ZEB2, HMCN2, ERGIC3, EBF4, MAGOH, DNAH9, MYO15B, TRIM15, NPAT, NAPRT, SNX29, CAMSAP1,
SVOP, NIPAL3, PRR14, TRGV1, MUS81, KIF18B, NFIB, EXOC7, GALNT9, RRP1, SART1, UGT3A2, ATAD3C, NEU4, TOPAZ1, MAN2C1, IL40, CYP2F1, CLN8, CDIP1, H2BC4, AMPD3, GRM6, NUDT22, KRT79,
CEACAM5, ESYT1, MROH7, TNS1, CLSTN3, SEC14L6, GON4L, PEPD, CCDC81, SLC12A7, MN1, SARM1, MTNAP1, ZDHHC3, SPECC1, NAT16, KISS1, CCL5, HOXB5, MAPK10, GPR108, MDGA1, MYO15A, KALRN, SSTR5,
FBLN2, GPR162, IGSF22, B4GALNT4, TPPP3, HLA-B, LRG1, PPFIA4, SIL1, ZNF556, PYROXD2, RDH13, SDC3, CACTIN, TLCD3A, NRG1, PCBP3, ANTKMT, GLIS3, NHERF1, PLEC, PCIF1, GSG1L2, PHLDB3, PLAAT3,
CADM2, POGLUT2, CBFB, DYNC1H1, SYTL1, CEACAM7, VGLL3, GALNT10, CHL1, AKT1S1, PPM1H, MOG, LRWD1, CDH16, ITM2C, KLHDC8B, DRC5, DBNDD1, SPTBN5, PPP1R14D, FOXP2, TTC24, TRPV1, RTEL1-TNFRSF6B, DRC8,
CD82, ELAC2, CAPN5, KSR1, ARMC5, GALNS, EXTL2, PRR5L, RASSF1, PNPLA7, TTYH2, CPNE2, TASOR, UNC13D, IGHJ5, PIK3R1, NEURL4, SYN3, TFAP2C, MFHAS1, CRISPLD2, MTA1, RBCK1, CABIN1, ABCA7,
CRMP1, NME9, NPC1L1, AKIRIN2, CACFD1, SLCO4A1, GPR139, TTLL10, CECR2, PICK1, POLD3, ANK1, CSK, IL12B, TIMM21, CD58, PLXND1, STARD10, LILRB2, SPAG5, CXCL8, HIP1R, NT5DC2, PPP1R27, GNAL,
ANKS1A, PALM2AKAP2, MVP, DLG5, TTC6, KCNJ9, EMC1, SFRP5, PAK1, TP53I11, DCAF8, DENND1C, OBSCN, TMEM255B, LCNL1, LIPE, POLR3E, ZNF276, ASPA, LMTK1, CADM4, TEP1, POLE, MSN, LIMD1,
BORCS8, ZIC4, POLR3A, C12orf57, VEPH1, KRT8, ZNF331, PLAG1, RNF6, POR, MUC20, KCNAB2, FBN3, CARD9, NEK8, TMEM109, AEN, ARHGEF11, PRRT1, LARP1, HOXB3, PI16, PLA2G4B, SSU72, NEK2,
SPATA33, C9orf78, ALMS1, CINP, ITGB4, ABLIM2, COL19A1, TOP1MT, LOXL2, HOXD3, KLHDC4, KIAA1217, ENTPD6, DLEC1, USP38, CARTPT, ZNF827, AOPEP, HPS1, PPP1R37, GALNT7, CPSF4L, ZSCAN29, MTHFSD, RNASEH2C,
CEP126, UBE2J2, TRPV4, ALG9, SIDT2, TBC1D10C, LRCH3, NDUFS7, SH2D3C, ZNF619, LCN9, WT1, POU6F2, NDRG4, RNF17, IGHJ6, IL1B, ZNF439, SLC15A1, CUL9, NR4A1, PLPPR3, TAOK2, IQCE, SNAP47,
CCDC57, KAT6B, ANKRD30BL, EYA2, PDYN, MBD1, ZBP1, SLC38A1, PRKCB, PTPN23, RPF2, SHKBP1, PPP1R16B, RECQL5, GID4, CLCNKB, CBX7, RUVBL2, NPRL3, CRHBP, DMAP1, PON2, NPM2, MYH11, KIR3DL3,
SLC26A9, ZNF320, FAM53B, SFXN5, TYK2, NBPF1, RPLP2, AP2A2, RIPOR1, DAZAP1, NXN, BLCAP, ASTN2, GIT1, ZNF740, SPSB4, UCK1
